# ENDOMEMBRANE SYSTEM

Organism: Homo sapiens
Source: Enrichr library COMPARTMENTS Experimental 2025
Set type: proteins located in a subcellular compartment
Resource: https://compartments.jensenlab.org/Search

Genes (999):
AAAS ABCA7 ABCC8 ABCD1 ABCG1 ABHD18 ACBD3 ACCS ACSL4 ADAMTS20 ADAT1 ADAT2 ADCY6 ADCY8 ADI1 ADPRH AFTPH AHCTF1 AIG1 AJUBA AK8 AK9 AKAP9 AKT3 AKTIP
ALKBH5 ALX1 AMIGO2 AMPD3 ANAPC10 ANGPTL8 ANKRD26 ANKRD37 ANKRD40 ANKRD45 ANKRD49 ANXA1 ANXA5 AP1AR AP3B1 AP3B2 APAF1 APBA2 APEH APMAP APOB APP ARAP1 ARCN1 ARFGAP1
ARFGAP2 ARFGEF1 ARFGEF2 ARFIP1 ARFIP2 ARFRP1 ARHGAP10 ARHGAP15 ARHGAP22 ARHGAP9 ARHGEF11 ARL2 ARL2BP ARL3 ARL6IP5 ARL6IP6 ARMCX3 ARMCX6 ARPC2 ARSA ARTN ASB7 ASCC3 ASH1L ASIC4
ASPH ASTE1 ATP2A1 ATP2B3 ATP2C1 ATP6V0A1 ATP7A ATP8B2 AXIN2 B2M B4GALT1 B4GALT3 BAZ1A BCAP31 BCO2 BEGAIN BEND3 BEND6 BET1L BHLHE40 BICD2 BLTP3A BMPR1B BNIP2 BPNT2
BRDT BRIP1 BROX BSDC1 BST2 BTBD8 C1QA CADM4 CALML4 CALU CANX CARD19 CARNMT1 CASC3 CAV1 CBX1 CBX4 CCAR1 CCDC110 CCDC146 CCDC170 CCDC182 CCDC186 CCDC25 CCDC34
CCDC47 CCDC68 CCDC69 CCDC71 CCDC77 CCDC91 CCN2 CCNB2 CCNI CCNJ CD44 CD47 CD68 CD74 CD99 CD99L2 CDC123 CDC25A CDC42BPA CDC6 CDIPT CDK13 CDK5RAP3 CDKL3 CDS2
CEP112 CEP131 CEP170 CEP70 CEP83 CEP85 CERS2 CERT1 CES1 CGN CGNL1 CHST11 CHST12 CIAO1 CISD2 CKAP2L CLCC1 CLEC2D CLPTM1L CMSS1 CMTM4 CNKSR1 CNKSR2 CNKSR3 CNOT12
COG4 COG5 COG6 COG7 COL16A1 COL18A1 COL25A1 COMTD1 COPA COPB1 COPE COPZ1 CORO6 CPA2 CPEB4 CPQ CPVL CRACD CRACR2A CRAT CREB3L4 CRYL1 CRYZ CSDE1 CSGALNACT2
CSK CSKMT CST3 CTNND2 CUL5 CWC22 CWF19L1 CYB5B CYB5D1 CYB5D2 CYB5R2 CYB5R3 CYP2S1 CYP51A1 CYREN DAO DCBLD2 DDOST DENND4B DENND4C DEPDC1B DEPDC5 DERL1 DERL2 DGAT1
DGKH DHCR7 DHX37 DIAPH2 DKK1 DLC1 DMKN DNAH14 DNAJB11 DNAJB12 DNAJB2 DNAJB9 DNAJC1 DNAJC2 DNAJC28 DNAJC3 DNAJC5 DNM2 DPP7 DRAM2 DTNB DTX3 DVL2 DYM E2F3
EAPP EBAG9 EBPL ECT2 EDN1 EEF2 EHF EI24 EIF2B4 ELOVL5 EMD EPB41 EPCAM EPGN EPHA3 EPN2 EPS8 ERI2 ERLIN1 ERLIN2 ESCO2 ESD EVA1C EVI2B EVI5
EXOC7 EYS FABP3 FADD FAM135B FAM169A FAM174A FAM174C FAM199X FAM20B FAM20C FAM219A FAM219B FAM234B FAM3C FAM89A FAM8A1 FANCD2 FANCL FAR2 FASN FBN1 FBXL8 FBXW4 FDFT1
FEZ2 FKBP14 FKBP7 FLNB FMNL2 FMNL3 FNDC3A FNDC3B FRMD4A FRMD5 FSTL1 FURIN FUT8 FXYD5 FZR1 GAK GALK1 GALNT2 GALNT6 GANAB GAPDH GBA2 GBP5 GCC1 GCC2
GCH1 GCNT3 GDAP2 GFRA1 GGA2 GGCT GINS4 GLB1 GLCCI1 GLG1 GLYATL1 GLYR1 GNG2 GNPTG GOLGA1 GOLGA2 GOLGA3 GOLGA4 GOLGA8B GOLGB1 GOLIM4 GOLM1 GOLM2 GOLPH3 GOPC
GORAB GORASP1 GORASP2 GPALPP1 GPATCH1 GPC6 GPR107 GPR108 GPR156 GPR183 GPSM1 GRAMD2B GRHL1 GRK5 GSKIP GTPBP4 H1-0 HAND1 HDAC3 HDAC5 HECW2 HFE HID1 HMOX1 HOOK3
HOXB6 HPS3 HSD17B10 HSD17B13 HSP90B1 HSPA6 HSPB8 HYI IER3IP1 IFNE IFT74 IGF2R IGFBP7 IKBIP IL13RA1 IL17RD IL18 IL18BP IL33 IL6ST INA INF2 ING3 ING5 INPPL1
INTS11 INTS14 IPO5 IRX1 ITFG2 ITGA3 ITGB1 ITIH2 ITM2B JAG1 JAKMIP2 JAM3 JHY JPH4 JSRP1 JUND KASH5 KAT6A KAT8 KAZN KCNF1 KCNJ8 KCNQ2 KCTD15 KCTD17
KCTD20 KDF1 KDM3B KDM6A KIAA0930 KIAA1549 KIAA1586 KIF3B KIF3C KLF17 KLF5 KLF7 KLHL20 KLK6 KPNB1 KRT2 KRT7 KRTAP25-1 KTN1 LACTB2 LAMA4 LAMC1 LAMTOR1 LARP7 LAX1
LBR LCK LCOR LCORL LEMD2 LIFR LMNB1 LMX1A LOC107987479 LPCAT1 LPCAT2 LRBA LRIG1 LRIG2 LRPAP1 LRRC27 LRRC28 LRRC59 LRRC63 LRRC8C LTBR MAB21L4 MAML2 MAN1A1 MAN1A2
MAN2A1 MANEA MANF MANSC1 MAP2K3 MAP4K2 MAPKAPK3 MARF1 MARK3 MASP2 MAX MBD1 MCM3AP MDFIC MDGA1 MED13L MED8 MESD MEST METRN MFAP3 MGST1 MIB1 MICAL2 MIMS1
MINAR1 MINDY3 MKRN1 MMP1 MOGAT2 MOK MOSPD2 MPDU1 MPLKIP MPPE1 MPZ MPZL3 MRPL17 MRPL55 MRPS14 MRPS15 MRPS23 MRTO4 MSH6 MSTO1 MTDH MX1 MXRA7 MYCBP2 MYO18A
MYRF NAA25 NANP NAPRT NAV3 NBAS NCKAP5 NCKAP5L NDUFB4 NEK1 NEO1 NETO2 NKRF NLRP10 NMT2 NOMO1 NPY NR4A1 NSDHL NSUN3 NSUN6 NTAN1 NUCB1 NUCB2 NUFIP2
NUP133 NUP153 NUP155 NUP35 NUP50 NUP62 NXN NYAP1 OAZ2 OCEL1 OGFRL1 OLIG2 OLIG3 OSBP OSBPL10 OSBPL11 OSBPL9 OTUD6B P4HA1 P4HA2 P4HB PALB2 PARP10 PCM1 PCMTD1
PCNX2 PCSK7 PDE4DIP PDE8A PDGFRL PDIA3 PDIA4 PDIA5 PDIA6 PDLIM5 PDXDC1 PDZD8 PDZK1 PEX5 PEX6 PFKM PGRMC1 PGRMC2 PHACTR2 PHF20 PI4KB PIDD1 PISD PKN1 PLAGL1
PLCB3 PLEKHA3 PLEKHH3 PNCK PNPLA8 PODXL2 POFUT3 POFUT4 POLK POLR1D POLR3GL POM121C POTEE POTEF POTEI POTEJ PPHLN1 PPM1D PPM1M PPP1R15B PPP1R9B PPP2R5C PRDM2 PRDX4 PREB
PRICKLE2 PRKAG2 PRKAR2A PRKAR2B PRKCD PRKCSH PRNP PROCA1 PROS1 PROSER3 PRPF38A PRR11 PRTFDC1 PRUNE2 PSMB3 PSMB6 PSMD6 PTDSS1 PTGES2 PTGR3 PTPN1 PTPRA PTPRF PUF60 PUM2
PWP1 QPCTL QSOX1 QSOX2 R3HDM2 RAB1B RAB20 RAB27B RAB29 RAB6A RABAC1 RAMP1 RANBP17 RANGAP1 RAP1GAP2 RASGEF1A RASGRF1 RBFOX1 RBM20 RBMX2 RC3H1 RCAN2 RCC1 RCC2 RCN1
RCN3 RECQL5 RER1 RETREG3 REXO5 RFC2 RFK RFX7 RGS10 RHBDD2 RIMBP2 RIN1 RIN2 RINT1 RIOK3 RIPOR1 RNF121 RNF125 RNF157 RNF214 RNF5 RNF6 RNPEP RPL12 RPN1
RPN2 RPRD1A RPS6KB1 RPUSD1 RRAGA RRAGB RRBP1 RTN3 RTN4 RUVBL1 RXYLT1 SAMD12 SAMD15 SART1 SCAI SCAMP2 SCAMP4 SCAND3 SCD SCLY SCN3B SCO2 SCPEP1 SCRN2 SCYL3
SDC4 SDCBP SDE2 SDF4 SEC14L5 SEC16A SEC61A1 SEC61B SEC62 SELENOS SEMA3C SEMA4D SERINC5 SERPINH1 SERTAD1 SF3B4 SFTPA2 SGPL1 SGSM3 SH3BP5L SH3D19 SHLD1 SHOX2 SIK2 SIPA1L3
SIX2 SIX5 SLC16A14 SLC16A2 SLC16A3 SLC18B1 SLC19A1 SLC1A5 SLC2A13 SLC30A5 SLC30A6 SLC30A7 SLC35A2 SLC35A5 SLC35B3 SLC35C1 SLC35E1 SLC35F3 SLC36A4 SLC38A10 SLC38A12 SLC39A10 SLC39A14 SLC43A1 SLC68A1
SLC6A17 SLC6A9 SLC75A1 SLITRK5 SLMAP SLX9 SMAP1 SMIM7 SMPDL3B SMYD3 SMYD4 SNAPIN SNCB SNCG SNUPN SOAT1 SORT1 SP3 SPATA31F1 SPINK4 SPNS1 SPRY4 SPTB SPTBN1 SPTLC1
SREBF1 SREK1IP1 SRRM5 SSR1 STAC3 STARD13 STARD9 STC2 STIM1 STK39 STPG1 STT3B STX10 STX12 STX3 STX5 STX6 STX8 SUMO1 SUN2 SUN3 SYAP1 SYNC SYNE2 SYNGR2
SYNJ2 SYVN1 TAF11 TAF7 TANGO6 TATDN3 TBC1D19 TBC1D22A TBC1D22B TBC1D23 TBC1D5 TBX18 TCHHL1 TCP1 TCTN2 TECR TEDC1 TENT4A TERF2 TET1 TET2 TFAP2A TFPT TGFB3 TGOLN2
THAP2 THAP7 THEMIS2 THOC3 TIAM2 TIMP1 TIPIN TJAP1 TLR5 TMCO1 TMED10 TMEM109 TMEM115 TMEM154 TMEM165 TMEM175 TMEM181 TMEM184B TMEM192 TMEM201 TMEM205 TMEM214 TMEM25 TMEM53 TMEM87A
TMEM87B TMEM97 TMF1 TMPO TMX1 TMX4 TNKS TNNT1 TNRC18 TNRC6A TOM1L2 TOPBP1 TOR1A TOR1AIP1 TOR1AIP2 TP53I11 TP73 TPD52 TPR TRAF3IP2 TRAPPC11 TRAPPC9 TRIB3 TRIM68 TRIM69
TRIP11 TRIT1 TRMT10B TRPM2 TRRAP TSHZ2 TSPAN3 TSPAN9 TSPO TTC33 TXNDC15 UBAC1 UBAP1 UBN2 UBXN4 UCKL1 UFL1 UNC45A USF1 USO1 USP32 USP53 USP7 USP8 VAMP4
VAMP7 VAPA VAPB VPS28 VPS54 VRK2 VTI1B VWA5B2 WDR3 WDR41 WDR44 WDR45B WDR77 WDTC1 WWC1 WWOX WWP1 XPA XPO1 XRN1 YBX1 YIF1A YIPF2 YIPF3 YIPF4
ZBED5 ZBTB1 ZBTB4 ZBTB41 ZBTB5 ZC3H12C ZC3H3 ZC3HAV1 ZC3HC1 ZCCHC4 ZDHHC13 ZDHHC3 ZDHHC7 ZDHHC9 ZFPL1 ZMPSTE24 ZMYM2 ZMYND19 ZMYND8 ZNF106 ZNF124 ZNF140 ZNF148 ZNF18 ZNF213
ZNF25 ZNF287 ZNF292 ZNF32 ZNF326 ZNF329 ZNF354C ZNF367 ZNF407 ZNF487 ZNF496 ZNF521 ZNF526 ZNF527 ZNF529 ZNF569 ZNF622 ZNF629 ZNF749 ZNF75D ZNF875 ZRANB3 ZSCAN21 ZSCAN22
